Disease: developmental and epileptic encephalopathy 105
Species: Drosophila melanogaster
Database: Alliance of Genome Resources disease annotations
Description: A developmental and epileptic encephalopathy characterized by onset of seizures and pituitary insufficiency in the first weeks or months of life with profoundly impaired development that has material basis in homozygous or compound heterozygous mutation in the HID1 gene on chromosome 17q25.
Identifier: DOID:0070391
Synonyms: DEE105; Developmental and Epileptic Encephalopathy 105 with Hypopituitarism; early infantile epileptic encephalopathy 105
Parent terms: is a autosomal recessive disease; is a developmental and epileptic encephalopathy; is a hypopituitarism
Evidence codes: IEA electronic annotation

Associated genes (1):
- CG8841 (uncharacterized protein): implicated via orthology, IEA based on HID1 (Hsa)
